Organism: Homo sapiens
Source: Human Phenotype Ontology gene annotations

Genes with this phenotype in their diseases (2):
- GLB1 (galactosidase beta 1): mucopolysaccharidosis type 4B (OMIM:253010)
- GALNS (galactosamine (N-acetyl)-6-sulfatase): mucopolysaccharidosis type 4A (OMIM:253000)

Phenotype: Grayish enamel
A gray discoloration of the dental enamel.
Identifier: HP:0000683
Synonyms: Gray colored tooth enamel; Gray tooth shade; Grey coloured tooth enamel; Grey tooth shade; Greyish enamel
Parent terms: is a Abnormal dental enamel morphology; is a Abnormality of dental color
